Gene set: Monocytoid B Cell - Lymph Node
Species: Homo sapiens
Database: Enrichr library HuBMAP ASCTplusB augmented 2022
Set type: marker genes of a cell type
Resource: https://hubmapconsortium.github.io/ccf-asct-reporter/

Genes (105):
- TCL1A (TCL1 family AKT coactivator A)
- FCRLA (Fc receptor like A)
- CSF2RB (colony stimulating factor 2 receptor subunit beta)
- EBF1 (EBF transcription factor 1)
- TRAV8-3 (T cell receptor alpha variable 8-3)
- TRBV20-1 (T cell receptor beta variable 20-1)
- TNFRSF17 (TNF receptor superfamily member 17)
- CD19 (CD19 molecule)
- MS4A1 (membrane spanning 4-domains A1)
- IGLC3 (immunoglobulin lambda constant 3 (Kern-Oz+ marker))
- TFEC (transcription factor EC)
- TLR10 (toll like receptor 10)
- IGHM (immunoglobulin heavy constant mu)
- TRAV13-1 (T cell receptor alpha variable 13-1)
- RP11-34E5.4
- RUBCNL (rubicon like autophagy enhancer)
- TREML2 (triggering receptor expressed on myeloid cells like 2)
- SWAP70 (switching B cell complex subunit SWAP70)
- ARHGAP24 (Rho GTPase activating protein 24)
- BCL11A (BCL11 transcription factor A)
- FCRL1 (Fc receptor like 1)
- CPNE5 (copine 5)
- ADAMDEC1 (ADAM like decysin 1)
- IGHA1 (immunoglobulin heavy constant alpha 1)
- ABCB4 (ATP binding cassette subfamily B member 4)
- IGHG1 (immunoglobulin heavy constant gamma 1 (G1m marker))
- CD3D (CD3 delta subunit of T-cell receptor complex)
- HLA-A (major histocompatibility complex, class I, A)
- IGKC (immunoglobulin kappa constant)
- SERPINA9 (serpin family A member 9)
- CD22 (CD22 molecule)
- IGLC2 (immunoglobulin lambda constant 2)
- TRAV17 (T cell receptor alpha variable 17)
- IGLV6-57 (immunoglobulin lambda variable 6-57)
- HLA-DOB (major histocompatibility complex, class II, DO beta)
- LGALS9 (galectin 9)
- TCF4 (transcription factor 4)
- IGLV7-46 (immunoglobulin lambda variable 7-46)
- IGHG2 (immunoglobulin heavy constant gamma 2 (G2m marker))
- IGHD (immunoglobulin heavy constant delta)
- CIITA (class II major histocompatibility complex transactivator)
- TRBV7-9 (T cell receptor beta variable 7-9)
- TRBV7-2 (T cell receptor beta variable 7-2)
- BTBD6P1 (BTB domain containing 6 pseudogene 1)
- IGLL5 (immunoglobulin lambda like polypeptide 5)
- CETP (cholesteryl ester transfer protein)
- ZNF804A (zinc finger protein 804A)
- IGLC1 (immunoglobulin lambda constant 1)
- CD1C (CD1c molecule)
- IGKV1D-8 (immunoglobulin kappa variable 1D-8)
- SPIB (Spi-B transcription factor)
- SYK (spleen associated tyrosine kinase)
- NAPSB (napsin B aspartic peptidase (pseudogene))
- FCER2 (Fc epsilon receptor II)
- PLA2G2D (phospholipase A2 group IID)
- LRRC18 (leucine rich repeat containing 18)
- IGKV1-27 (immunoglobulin kappa variable 1-27)
- TLR7 (toll like receptor 7)
- MEF2C (myocyte enhancer factor 2C)
- AICDA (activation induced cytidine deaminase)
- HLA-DOA (major histocompatibility complex, class II, DO alpha)
- PLEKHG7 (pleckstrin homology and RhoGEF domain containing G7)
- CD27 (CD27 molecule)
- FCAMR (Fc alpha and mu receptor)
- PNOC (prepronociceptin)
- FCRL2 (Fc receptor like 2)
- IGHG3 (immunoglobulin heavy constant gamma 3 (G3m marker))
- LAT (linker for activation of T cells)
- IGHV5-78 (immunoglobulin heavy variable 5-78 (pseudogene))
- FCGR2B (Fc gamma receptor IIb)
- TRBV2 (T cell receptor beta variable 2)
- MPEG1 (macrophage expressed 1)
- TLR6 (toll like receptor 6)
- RP11-876N24.1
- CBFA2T3 (CBFA2/RUNX1 partner transcriptional co-repressor 3)
- BTK (Bruton tyrosine kinase)
- CYBB (cytochrome b-245 beta chain)
- IRF8 (interferon regulatory factor 8)
- TRBV27 (T cell receptor beta variable 27)
- CD80 (CD80 molecule)
- PRAMENP (PRAME N-terminal like, pseudogene)
- LY86 (lymphocyte antigen 86)
- FAS (Fas cell surface death receptor)
- WNT16 (Wnt family member 16)
- MIXL1 (Mix paired-like homeobox)
- RP11-12A2.1
- P2RX1 (purinergic receptor P2X 1)
- DNAJC5B (DnaJ heat shock protein family (Hsp40) member C5 beta)
- IGKV2-30 (immunoglobulin kappa variable 2-30)
- TRAV4 (T cell receptor alpha variable 4)
- CD40 (CD40 molecule)
- CD28 (CD28 molecule)
- IL2RB (interleukin 2 receptor subunit beta)
- CD86 (CD86 molecule)
- IL7 (interleukin 7)
- TRBV9 (T cell receptor beta variable 9)
- CLEC17A (C-type lectin domain containing 17A)
- POU2AF1 (POU class 2 homeobox associating factor 1)
- TRBV19 (T cell receptor beta variable 19)
- PAX5 (paired box 5)
- GAPT (GRB2 binding adaptor protein, transmembrane)
- STAP1 (signal transducing adaptor family member 1)
- CD79A (CD79a molecule)
- WDFY4 (WDFY family member 4)
- CD180 (CD180 molecule)
